Disease: Parkinson's disease 25
Species: Xenopus tropicalis
Database: Alliance of Genome Resources disease annotations
Description: An early-onset Parkinson's disease characterized by mild to moderately impaired intellectual development that has material basis in homozygous or compound heterozygous mutation in the PTPA gene on chromosome 9q34.11.
Identifier: DOID:0070486
Synonyms: autosomal recessive early-onset Parkinson disease 25 with impaired intellectual development; PARK25
Parent terms: is a autosomal recessive disease; is a early-onset Parkinson's disease; is a intellectual disability
Evidence codes: IEA electronic annotation

Associated genes (1):
- ptpa (protein phosphatase 2 phosphatase activator): implicated via orthology, IEA based on PTPA (Hsa), Ptpa (Dme)
